Gene list: GOBP_REGULATION_OF_PROTEIN_DEPOLYMERIZATION
Species: Homo sapiens
Database: MSigDB 2026.2.Hs, GO biological process
Description: regulation of protein depolymerization
Exact source: GO:1901879

Members (80):
CLASP2, AVIL, CIB1, AURKB, ASPH, TWF2, TRIOBP, ATXN7, CFL2, ARHGEF2, TMOD2, CAPZA2, SH3BP1, FGF13, NAV3, ADD1, ACTN2, ASB2, F2RL1, SWAP70, TTBK2, ADD2, TRIM54, VIL1, TAOK1,
CKAP2, BMERB1, PLEK, KATNB1, TMOD4, VILL, LMOD3, PDXP, TMOD3, MTPN, CFL1, CARMIL1, LMOD1, PLEKHH2, SEMA5A, NES, MAP1B, SPEF1, ADD3, SLN, CAPZB, SVIL, SCIN, EPS8, GAS2L2,
KIF21A, MAP1A, TPX2, CAPZA1, RDX, WDR1, CAMSAP2, MAP1S, CAPG, PIK3CA, HDGFL3, GSN, HDAC6, LMOD2, APC, CARMIL2, STMN2, TRPV4, MID1IP1, FLII, APC2, CRACD, GAS2L1, CLASP1, SPAST,
TMOD1, LIMA1, WASHC2C, TWF1, CAPZA3
